Relations of Homo sapiens MYOM2 in MSigDB transcription factor motif sets, through Pathway Commons

MYOM2 has its expression controlled by MEF2A.